Relations of Homo sapiens STPG2 in curated interaction databases, through Pathway Commons

STPG2 interacts with GDA (BioGRID) [PMID 33961781]; NYX (IntAct/BioGRID) [PMID 26186194, 28514442, 33961781]; TF (IntAct/BioGRID) [PMID 26186194, 28514442, 33961781]; TTC5 (IntAct/BioGRID) [PMID 26186194, 28514442, 33961781].